RHOXF2 (Rhox homeobox family member 2)
Homo sapiens, ChEA3 tissue library, cervix

Content: genes co-expressed with the factor in samples of this tissue

Co-expressed genes (300):
NDUFB5P1, YWHAZP2, UBA52P3, CTD-2651B20.2, RPL17P25, TERF1P1, TERF1P3, RPS17P13, AP000641.1, TERF1P4, RPS3AP35, RPS23P3, RP11-112N19.1, ARPC3P2, RP11-696L21.2, AC093166.1, RP11-310A13.2, RPL35AP19, RP11-757G14.3, HMGB1P29, RP11-297B17.2, RP11-235D19.2, NRBF2P1, AP000343.1, RP1-313L4.4,
RP11-478B9.2, RPL35AP26, UBE3AP2, RP11-51L5.2, CTD-2370N5.3, RP11-478H16.1, RPL21P12, RP1-228H13.2, RP11-781E19.1, RPS3AP4, RP11-7G12.1, CHORDC2P, AC013429.4, RP11-701I24.1, RP11-288G3.3, ZNF728, RP11-366M4.1, HNRNPCP8, RPL21P133, RP13-383K5.4, RP11-147K6.1, ZNF723, FAM120A2P, TRAV27, RPL21P17,
ASB15, RPL10L, RP11-32B5.1, RPL7P12, RP11-543B16.1, TLX1, TRGV8, RPLP1P13, RP11-69M1.3, RP11-1109M24.13, RPL5P5, RP11-864J10.2, SLC7A13, HMGB2P1, RP11-395C3.1, RP11-333A23.2, RPS8P10, ZNF534, MTATP8P1, CYTL1, RPL8P2, NPM1P21, RPL7AP58, RP11-983G14.3, AC093107.7,
RP5-1107A17.2, RP11-80I15.1, NPM1P12, HSPD1P5, RPS15AP1, RP11-311P8.2, RPL13P2, CENPCP1, RPL37P23, RPL19P20, GPR26, FRG2B, AP1B1P1, GABRA1, AC007365.4, PON1, TREX2, TRIM63, COX20P1, SNX29P1, SLC67A1-AS, ZNF613, DEGS2, RP11-729L2.2, RP11-62E14.2,
RP11-39C10.1, HMGN2P6, RPL34P6, RPL12P16, KRABD1, ZNF559-ZNF177, AC007969.5, RPS6P16, RP11-120J4.1, RPL30P5, YWHAZP5, RPL13AP3, AP000568.2, HSPD1P1, KRT18P59, TPM3P7, RPL4P3, CTD-2510F5.6, RP11-296A18.5, RP11-52B19.1, WNK3, ADAM3A, AC074117.13, HNRNPA1P35, AIRE,
FCGR1CP, SHCBP1L, NECAB2, RPS15P5, OOEP, RPS15AP25, MYL6P1, C16orf86, RPL34P31, RPL7AP11, CBLN2, RP11-629B11.4, RP4-641G12.4, BAGE2, RP11-288E14.2, PROCA1, SRRM1P3, MTCO3P21, TREM2, RPL5P1, AC006335.11, RP11-591L14.1, BTN2A3P, CLDN16, THUMPD2,
RPL9P28, ADGRE1, SPINK2, RP11-460N11.2, PPIAL4F, RNF111, RASSF4, RP3-417G15.1, RPL34P21, SEPTIN7P7, MTCO1P24, RP11-163E9.2, RP11-313P13.4, RPL26P35, ACOX3, RP11-832N8.1, RPS19P1, TERF1, RNASE1, RP11-275F13.3, RP11-264F23.1, RP11-157L10.1, C12orf71, RPL21P129, RP11-389O22.4,
CNTD1, RPS24P6, RPS10P28, RP11-668G10.2, AF224669.3, RPL36AP26, ASPHD2, MTND6P4, PTMAP4, GCSAML, RP11-382A20.1, TIMM8B, RBP7, MERTK, IBSP, AC008753.3, PIPSL, FRG2, RP11-85G20.1, ZHX1-C8orf76, RP11-1072N2.2, MSNP1, RPL13AP6, AC007383.6, VENTXP4,
TRIM62, C19orf38, RPS4XP1, RPL5P8, AC068657.2, TERF1P5, RP11-571F15.3, HLA-DQB1, RP11-690D19.1, RNF25, RPL21P66, ZNF117, RP3-507I15.1, SCG5, FMO1, AC009302.2, DYNLT2B, RPL21P71, RPS7P4, RP11-229A12.2, RNF103-CHMP3, DENND1C, L3MBTL4, TNFRSF17, IARS2P1,
RP11-567M21.3, ST3GAL5, RNF175, RPL26P37, LPAL2, UBE3D, APH1B, RPL21P103, RPL17-C18orf32, RP11-824M15.3, RPL7AP10, RP11-302I18.1, RP11-529H20.3, RP1-34B20.4, RP11-685B14.1, CTD-2248H3.1, ARHGAP10, RPL35AP35, DRC7, GAB3, LRRK2, NANOGNB, CEACAM22P, ZNF90P1, FES,
RP5-988G15.1, RPS4XP11, DLEU7, SULT1E1, PHAF1, SPI1, NALF1, IL36R, RP11-864G5.1, RP11-347H15.5, AL023875.1, RP5-961K14.2, UBA52P7, NPM1P22, GABRA2, RP5-867C24.1, TUBAP2, ELMOD2, CASP1P2, MT3, SLC26A3, RP11-465N4.2, S1PR2, NACA4P, RPL7P11,
VSTM1, RP11-1217F2.1, HPN, ZIK1, MORN2, HLA-DRB5, ZNF486, TBX4, PRDM7, CFAP68, RPL35P5, RP5-1174J21.2, RNF34, NLRC4, AC096664.1, TCHP, F2RL2, RP11-118H4.1, HRH4, H3-5, GS1-21A4.2, CEP63, YWHAEP5, AC010677.5, SAXO2
